Relations of Saccharomyces cerevisiae VPS29 in curated interaction databases, through Pathway Commons

VPS29 interacts with CDC25 (IntAct) [PMID 16429126]; DSN1 (BioGRID) [PMID 21107429]; MRPS28 (IntAct) [PMID 16429126]; NAB2 (BioGRID) [PMID 19840948]; RAI1 (IntAct) [PMID 16429126]; RPS17B (IntAct) [PMID 16429126]; RPS20 (IntAct) [PMID 16429126]; SNX3 (BioGRID) [PMID 24344282]; SSA1 (IntAct) [PMID 19536198]; SSA2 (IntAct) [PMID 19536198]; VPS35 (IntAct/BioGRID) [PMID 9700157, 11805826, 16429126, 16554755, 17696874, 17892535 and 3 more].
VPS29 is in a complex with VPS35 (IntAct) [PMID 14681455, 15078902, 28757549].